Organism: Xenopus tropicalis
Source: Xenbase phenotype annotations

Genes whose perturbation gives this phenotype (46):
- ccdc174 (coiled-coil domain containing 174): morpholino injection PMID:17112317
- hmgn2 (high mobility group nucleosomal binding domain 2): morpholino injection PMID:17112317
- tgif1 (TGFB induced factor homeobox 1): morpholino injection PMID:17112317
- cep295 (centrosomal protein 295): morpholino injection PMID:17112317
- lrp6 (LDL receptor related protein 6): morpholino injection PMID:29017031
- angptl4 (angiopoietin like 4): morpholino injection PMID:29017031
- dync2h1 (dynein, cytoplasmic 2, heavy chain 1): morpholino injection PMID:17112317
- acbd6 (acyl-CoA binding domain containing 6): morpholino injection PMID:17112317
- smad2 (SMAD family member 2): morpholino injection PMID:17112317
- mark2 (microtubule affinity regulating kinase 2): morpholino injection PMID:17112317
- zmynd11 (zinc finger MYND-type containing 11): morpholino injection PMID:17112317
- suv39h2 (suppressor of variegation 3-9 homolog 2): morpholino injection PMID:17112317
- vegt (vegt protein): morpholino injection PMID:17112317
- znf326 (zinc finger protein 326): morpholino injection PMID:17112317
- dnal1 (dynein, axonemal, light chain 1): morpholino injection PMID:17112317
- nipbl (NIPBL, cohesin loading factor): morpholino injection PMID:17112317
- nsa2 (NSA2, ribosome biogenesis homolog): morpholino injection PMID:17112317
- pced1a (PC-esterase domain containing 1A): morpholino injection PMID:17112317
- fzd7 (frizzled class receptor 7): morpholino injection PMID:17112317
- dync1i2 (dynein, cytoplasmic 1, intermediate chain 2): morpholino injection PMID:17112317
- tbx3 (T-box 3): morpholino injection PMID:17112317
- ap1m2 (adaptor related protein complex 1 subunit mu 2): morpholino injection PMID:17112317
- hoxc8 (homeobox C8): morpholino injection PMID:17112317
- smad9 (SMAD family member 9): morpholino injection PMID:17112317
- reep4 (receptor accessory protein 4): morpholino injection PMID:17112317
- tbxt (T-box transcription factor T): morpholino injection PMID:17112317
- fzd2 (frizzled class receptor 2): morpholino injection PMID:17112317
- vhl (von Hippel-Lindau tumor suppressor): morpholino injection PMID:17112317
- dnal4 (dynein axonemal light chain 4): morpholino injection PMID:17112317
- znf674 (zinc finger protein 674): morpholino injection PMID:17112317
- dkk1 (dickkopf WNT signaling pathway inhibitor 1): mRNA injection PMID:22726442
- rcbtb2 (regulator of chromosome condensation (RCC1) and BTB (POZ) domain containing protein 2): morpholino injection PMID:17112317
- rbl2 (retinoblastoma-like 2): morpholino injection PMID:17112317
- fgfr4 (fibroblast growth factor receptor 4): morpholino injection PMID:17112317
- zup1 (zinc finger containing ubiquitin peptidase 1): morpholino injection PMID:17112317
- dynlt1 (dynein light chain Tctex-type 1): morpholino injection PMID:17112317
- skida1 (SKI/DACH domain containing 1): morpholino injection PMID:17112317
- smad3 (SMAD family member 3): morpholino injection PMID:17112317
- spice1 (spindle and centriole associated protein 1): morpholino injection PMID:17112317
- celsr1 (cadherin EGF LAG seven-pass G-type receptor 1): morpholino injection PMID:17112317
- wnt8a (Wnt family member 8A): mRNA injection PMID:22726442
- tbx2 (T-box 2): morpholino injection PMID:17112317
- dync1li1 (dynein cytoplasmic 1 light intermediate chain 1): morpholino injection PMID:17112317
- msx1 (msh homeobox 1): morpholino injection PMID:17112317
- ccz1b (CCZ1 homolog B, vacuolar protein trafficking and biogenesis associated): morpholino injection PMID:17112317
- cdk2ap2 (cyclin-dependent kinase 2 associated protein 2): morpholino injection PMID:17112317

Phenotype: abnormal bending of tail
Any abnormal bending of the tail.
Identifier: XPO:0103702
Synonyms: abnormally bending tail
